Structure: R8BR
Species: Caenorhabditis elegans
Database: Alliance of Genome Resources curated wild-type expression
Description: Male sensory rays, neuron, darkly staining tip, open to outside
Identifier: WBbt:0003988
Parent terms: is a post-embryonic cell; is a R8B; part of ray 8 right

Genes expressed here (31):
- klp-6 (Kinesin-like protein): (Nematoda Life Stage, in situ reporter) PMID:15753033
- bbs-1 (BBSome complex member BBS1): (Nematoda Life Stage, in situ reporter) PMID:14520415
- ldb-1 (LIM domain-binding protein 1;LIM interaction domain-containing protein): (Nematoda Life Stage, in situ reporter) PMID:10993673
- osm-5 (Intraflagellar transport protein 88 homolog): (Nematoda Life Stage, in situ reporter) PMID:11290289; (Nematoda Life Stage, immunohistochemistry) PMID:11290289
- pkd-2 (Polycystin-2): (Nematoda Life Stage, immunohistochemistry) PMID:11553327; (Nematoda Life Stage, in situ reporter) PMID:15753033; 5 more
- mab-3 (Protein male abnormal 3): (Nematoda Life Stage, in situ reporter) PMID:11003845
- atp-2 (ATP synthase subunit beta, mitochondrial): (Nematoda Life Stage, in situ reporter) PMID:15563610
- che-13 (Intraflagellar transport protein che-13): (Nematoda Life Stage, in situ reporter) PMID:12651157
- eat-20 (Abnormal pharyngeal pumping eat-20): (Nematoda Life Stage, immunohistochemistry) PMID:10655217
- arl-13 (ADP-ribosylation factor-like protein 13B): (Nematoda Life Stage, in situ reporter) PMID:15314642
- stam-1 (Signal transducing adapter molecule 1): (Nematoda Life Stage, in situ reporter) PMID:17581863
- mab-20 (Semaphorin-2A): (Nematoda Life Stage, in situ reporter) PMID:10648234
- nphp-4 (uncharacterized protein): (Nematoda Life Stage, in situ reporter) PMID:15817158
- mec-6 (Mechanosensory abnormality protein 6): (Nematoda Life Stage, in situ reporter) PMID:12478294
- nphp-1 (Nephrocystin-1-like protein): (Nematoda Life Stage, in situ reporter) PMID:15817158
- sto-3 (Stomatin-3): (Nematoda Life Stage, in situ reporter) PMID:32550466
- ins-2 (putative insulin-like peptide beta-type 2): (Nematoda Life Stage, in situ reporter) PMID:11274053
- arl-6 (ADP-ribosylation factor-like protein 6): (Nematoda Life Stage, in situ reporter) PMID:15314642
- cwp-5 (Coexpressed With Polycystins): (Nematoda Life Stage, in situ reporter) PMID:20223935
- bbs-2 (BBSome complex member bbs-2): (Nematoda Life Stage, in situ reporter) PMID:14520415
- ida-1 (Receptor-type tyrosine-protein phosphatase-like ida-1): (Nematoda Life Stage, in situ reporter) PMID:11086294
- bbs-8 (Tetratricopeptide repeat protein 8): (Nematoda Life Stage, in situ reporter) PMID:14520415
- ten-1 (EGF-like domain-containing protein;Teneurin-1;Tox-GHH domain-containing protein): (Nematoda Life Stage, in situ reporter) PMID:15936327
- lov-1 (Location of vulva defective 1): (Nematoda Life Stage, in situ reporter) PMID:10517638; (Nematoda Life Stage, in situ reporter) PMID:15563610
- sop-3 (Mediator complex subunit 1;Mediator of RNA polymerase II transcription subunit 1.1): (Nematoda Life Stage, in situ reporter) PMID:11171401
- osm-12 (BBSome complex member bbs-7): (Nematoda Life Stage, in situ reporter) PMID:14520415
- osm-9 (Ion transport domain-containing protein): (Nematoda Life Stage, in situ reporter) PMID:18037411
- bbs-5 (BBSome complex member bbs-5): (Nematoda Life Stage, in situ reporter) PMID:15137946
- dop-4 (Dopamine receptor 4): (Nematoda Life Stage, in situ reporter) PMID:16001968
- che-2 (WD_REPEATS_REGION domain-containing protein): (Nematoda Life Stage, in situ reporter) PMID:10518500
- unc-130 (Forkhead box protein unc-130): (Nematoda Life Stage, in situ reporter) PMID:11018016
